delayed puberty
Homo sapiens, Harmonizome dataset HPO Gene-Disease Associations

Passing the age when puberty normally occurs with no physical or hormonal signs of the onset of puberty. (Human Phenotype Ontology, HP_0000823)

Link: http://compbio.charite.de/hpoweb/showterm?id=HP:0000823
Set type: phenotype
Association: gene-phenotype associations by mapping disease genes to disease phenotypes
Measurement: association by data aggregation

Genes (28):
CHD7 SLC37A4 NR0B1 FAM111B NDN LEPR HDAC8 PHF6 PGM1 VPS13B ATM SEMA3E STAT3 FGD1 TRMT10A ALDOA CTNS PTPN11 TBX3 PUS1 GLA GNRH1 SNRPN G6PC1 GHR
TGFB1 CUL4B RBM28
